Organism: Macaca mulatta
Source: Gene Ontology annotations
Aspect: molecular function
Evidence codes: IEA electronic annotation

Genes annotated directly (2):
- IL22RA1: enables, IEA
- IL22RA2: enables, IEA

GO term: interleukin-22 receptor activity
Combining with interleukin-22 and transmitting the signal from one side of the membrane to the other to initiate a change in cell activity.
Identifier: GO:0042018
Synonyms: IL-22 receptor activity; IL-22R
Parent terms: is a cytokine receptor activity
